# regulation of dense core granule transport

Organism: Rattus norvegicus
Source: Gene Ontology annotations
Aspect: biological process
Evidence codes: IDA direct assay

Any process that modulates the frequency, rate or extent of dense core granule transport.

Genes annotated directly (1):
- Mapk8 (mitogen-activated protein kinase 8): involved in, IDA PMID:29166604

Further genes annotated to more specific terms (3):
Map2, Mecp2, Trim46

Identifier: GO:1904809
Synonyms: regulation of dense core vesicle transport
Parent terms: is a regulation of intracellular transport
Regulates: regulates dense core granule transport
Child terms with annotated genes: regulation of anterograde dense core granule transport (3); regulation of retrograde dense core granule transport (1); positive regulation of dense core granule transport (3)
